Set: SPATA17-AS1
Species: Homo sapiens
Database: Enrichr library lncHUB lncRNA Co-Expression
Set type: genes whose expression correlates most with the named gene across public RNA-seq samples
Resource: https://amp.pharm.mssm.edu/lnchub/

Genes (100):
- CLXN (calaxin)
- LRRC43 (leucine rich repeat containing 43)
- TEKT1 (tektin 1)
- CFAP299 (cilia and flagella associated protein 299)
- CFAP77 (cilia and flagella associated protein 77)
- ROPN1L (rhophilin associated tail protein 1 like)
- DRC1 (dynein regulatory complex subunit 1)
- DYDC2 (DPY30 domain containing 2)
- AK7 (adenylate kinase 7)
- RIBC1 (RIB43A domain with coiled-coils 1)
- PPIL6 (peptidylprolyl isomerase like 6)
- ODAD1 (outer dynein arm docking complex subunit 1)
- SPA17 (sperm autoantigenic protein 17)
- DNAAF4 (dynein axonemal assembly factor 4)
- UBXN10 (UBX domain protein 10)
- MORN5 (MORN repeat containing 5)
- CFAP184 (cilia and flagella associated protein 184)
- C6orf118 (chromosome 6 open reading frame 118)
- GAS2L2 (growth arrest specific 2 like 2)
- SPATA17 (spermatogenesis associated 17)
- DNAI7 (dynein axonemal intermediate chain 7)
- SPMIP6 (sperm microtubule inner protein 6)
- PIERCE2 (piercer of microtubule wall 2)
- CFAP90 (cilia and flagella associated protein 90)
- LRRC23 (leucine rich repeat containing 23)
- CIBAR2 (CBY1 interacting BAR domain containing 2)
- OSCP1 (organic solute carrier partner 1)
- IFT70B (intraflagellar transport 70B)
- LCA5L (lebercilin LCA5 like)
- CETN2 (centrin 2)
- ENO4 (enolase 4)
- CIMIP6 (ciliary microtubule inner protein 6)
- IFT22 (intraflagellar transport 22)
- TMEM231 (transmembrane protein 231)
- CFAP144 (cilia and flagella associated protein 144)
- PIH1D2 (PIH1 domain containing 2)
- CFAP161 (cilia and flagella associated protein 161)
- CAPSL (calcyphosine like)
- PIERCE1 (piercer of microtubule wall 1)
- TEKT2 (tektin 2)
- ZNF474 (zinc finger protein 474)
- MORN2 (MORN repeat containing 2)
- LRRC46 (leucine rich repeat containing 46)
- CDHR4 (cadherin related family member 4)
- WDR38 (WD repeat domain 38)
- ODAD4 (outer dynein arm docking complex subunit 4)
- DNAAF8 (dynein axonemal assembly factor 8)
- RSPH4A (radial spoke head component 4A)
- MDH1B (malate dehydrogenase 1B)
- DRC10 (dynein regulatory complex subunit 10)
- DNAI4 (dynein axonemal intermediate chain 4)
- KLHDC9 (kelch domain containing 9)
- CFAP45 (cilia and flagella associated protein 45)
- DNAAF6 (dynein axonemal assembly factor 6)
- CFAP99 (cilia and flagella associated protein 99)
- NEK11 (NIMA related kinase 11)
- ANKRD66 (ankyrin repeat domain 66)
- CFAP126 (cilia and flagella associated protein 126)
- PRSS54 (serine protease 54)
- SPEF1 (sperm flagellar and cilia associated 1)
- CFAP53 (cilia and flagella associated protein 53)
- CFAP263 (cilia and flagella associated protein 263)
- LRRC71 (leucine rich repeat containing 71)
- AK8 (adenylate kinase 8)
- IFT56 (intraflagellar transport 56)
- SAMD15 (sterile alpha motif domain containing 15)
- DRC3 (dynein regulatory complex subunit 3)
- NPHP1 (nephrocystin 1)
- DRC7 (dynein regulatory complex subunit 7)
- RSPH1 (radial spoke head component 1)
- ZMYND10 (zinc finger MYND-type containing 10)
- WDR93 (WD repeat domain 93)
- DYNLRB2 (dynein light chain roadblock-type 2)
- AKAP14 (A-kinase anchoring protein 14)
- CCDC170 (coiled-coil domain containing 170)
- CIMAP3 (ciliary microtubule associated protein 3)
- ARMC3 (armadillo repeat containing 3)
- CFAP206 (cilia and flagella associated protein 206)
- DRC2 (dynein regulatory complex subunit 2)
- FANK1 (fibronectin type III and ankyrin repeat domains 1)
- ZBBX (zinc finger B-box domain containing)
- SAXO2 (stabilizer of axonemal microtubules 2)
- CFAP43 (cilia and flagella associated protein 43)
- IFT54 (intraflagellar transport 54)
- CFAP276 (cilia and flagella associated protein 276)
- DNAI1 (dynein axonemal intermediate chain 1)
- DNAAF3 (dynein axonemal assembly factor 3)
- APOBEC4 (apolipoprotein B mRNA editing enzyme catalytic polypeptide like 4)
- CCDC40 (coiled-coil domain 40 molecular ruler complex subunit)
- FOXJ1 (forkhead box J1)
- NME5 (NME/NM23 family member 5)
- DNALI1 (dynein axonemal light intermediate chain 1)
- C11orf97 (chromosome 11 open reading frame 97)
- CFAP107 (cilia and flagella associated protein 107)
- CFAP210 (cilia and flagella associated protein 210)
- FAM81B (family with sequence similarity 81 member B)
- MAP3K19 (mitogen-activated protein kinase kinase kinase 19)
- CFAP57 (cilia and flagella associated protein 57)
- CIMIP1 (ciliary microtubule inner protein 1)
- DYDC1 (DPY30 domain containing 1)
